Organism: Mus musculus
Source: miEAA, miRTarBase mature

microRNAs (10):
- mmu-miR-3064-5p
- mmu-miR-1896
- mmu-miR-3085-3p
- mmu-miR-129-2-3p
- mmu-miR-5101
- mmu-let-7b-5p
- mmu-miR-340-5p
- mmu-miR-335-3p
- mmu-miR-3470a
- mmu-miR-129-1-3p

microRNA set: Tmed5
